Transcription factor: COL9 (AT3G07650)
Species: Arabidopsis thaliana
Database: AGRIS AtRegNet

Confirmed direct targets, PMID 25533953 (1):
- PHB (Homeobox-leucine zipper family protein / lipid-binding START domain-containing protein)
